HCC1419
Homo sapiens, Harmonizome dataset GDSC Cell Line Gene Expression Profiles

disease: primary ductal carcinoma (Cell Line Ontology, CLO_0003636)

Set type: cell line
Association: gene-cell line associations by differential expression of gene across cell lines
Measurement: gene expression by microarray

High expression (297):
SPAG1, ZNF7, PHB1, ARFRP1, TTC19, SNX16, WWP1, PNPO, COX6C, MRPL13, STIP1, DPM1, PSMB7, TPD52L2, PNMT, SPOP, POLR2K, ACOX2, COX8A, CYC1, SLC2A4RG, NAT1, KAT7, STAU1, HDAC11,
CSE1L, GALNT7, ZGPAT, FASN, NAPA, BCAS4, RNF11, PRR15L, CSTF1, DDX27, YWHAZ, ATAD2, TYW2, ZNF34, CDK5RAP3, ZNF16, ZFAND1, CALCOCO2, PCMTD2, AKR7A3, LRRC59, DYNLRB1, CBX1, RABEP1, DERL1,
SLC12A1, SLC35B1, SLC35A1, AURKA, ZNF250, ZNF652, SNF8, SLC35A3, IMPA1, NELFCD, RNF103, RPL8, WDR26, NOL11, DENR, EHMT1, AZIN1, EFHD1, XBP1, RHOB, TMEM62, BLTP2, HIGD1A, DECR1, PNPLA2,
SEC16A, RAE1, HYPK, DRG2, ACSL3, PDK2, TOB1, MFAP3L, RAD21, DHX15, ATP5F1E, TFF1, PSMD6, OAT, PXMP4, ARFGEF2, PCMT1, OTUD7B, WASHC5, CACNG1, TSPYL1, ATP6V1C1, ANKRD46, LSM3, VPS52,
SLC12A2, VPS28, PRLR, KIF13B, PPT1, PPP1R3D, RNF139, VAPB, CLN3, PSMA1, BLVRB, NHERF2, ZNF706, EMC3, UGDH, DALRD3, PSMD8, LRRC31, NXPH3, RAB3D, EIF3H, STRN3, TOM1L2, RAB22A, SERHL2,
SP2, PRPF6, PGAP3, TVP23B, SERHL, SLC25A32, MOCS3, PSMD12, MIA3, STARD3, ERBB2, TECR, CRNKL1, SPDEF, UBFD1, SSNA1, MRPL19, MTMR12, TH, NHERF1, NTSR2, TIMM10B, TFF3, SOD1, CA5B,
PADI2, AP1G1, TRIM3, FKBP4, UBE2Z, SEPHS2, INTS8, TSPAN13, ATP5MC1, CTSD, GNAS, MED9, ACADSB, DCTN6, CPNE3, DPY19L4, PDGFB, GLO1, CDH10, AGO2, EFCC1, SPCS1, ALDH3B2, NKX3-1, CRAT,
GIGYF2, KLRA1P, NAAA, TIMM17A, PHF20, VAMP8, EEIG1, BAMBI, UBXN8, GRB7, OR6A2, HSD17B1, PEX7, SNX11, ZNF253, CRIP2, ESR1, STX16, RECQL4, COMT, MPPED1, DUSP4, TBC1D9, CLIC3, COPS3,
CRYBA4, SYCP2, ZFP64, TWF1, GPAA1, ARL1, SLC2A10, PGM3, SNRPD3, RNF19A, REG3A, CRISP3, IRX5, BRF2, PPP4C, UBE2N, ABCA12, PTK2, ARFIP2, KRT15, NIPAL2, ATP6V1G1, CISH, RNF114, ERAL1,
ZNF443, NDUFC1, ZFTRAF1, MED23, HPX, MRPL41, SREBF1, PTPN1, SDF2, ECI2, RHOA, CCNC, SCGB2A2, HBS1L, DYNLT1, GLUD1, GSTM3, CLTC, TRPS1, RMDN1, MAK, DAPK3, E2F6, EMP2, GTF3C2,
REEP1, KCNC3, MPHOSPH6, FN3K, ATP1A2, HEBP2, SEC62, SARAF, COPB1, GDPD3, RIDA, ECH1, RGL2, MGAT4A, BRWD1, ERGIC3, ADNP, FMO5, TRIB1, PGRMC1, SERF2, PACSIN3, KMO, ABCD3, TMBIM6,
E2F4, ASCL2, REEP5, PIP, DNAJA3, OTUB1, BCAS1, EXOSC4, ADRM1, IFT52, PSCA, CARMIL1, SPAG5, PDK3, LGALS13, MSMB, ERGIC2, SEC22B, ZNF257, TMEM144, MTDH, DRC3

Low expression (231):
ABCB7, PPARA, JRKL, MRPL52, RAD52, SGCB, WSB1, CASC3, DDX10, PARP4, THYN1, IGF2BP3, MTMR2, PGS1, MAPK8, CLK3, TGFB2, CD320, H6PD, SPTAN1, PIP4K2B, PUS3, NUDT2, PLCL2, OSBP,
TLN1, FGF18, NT5E, SDHAF3, OGFR, BCL9, MASP1, ATXN2L, TOP3B, YTHDF1, NFE2L3, RANGRF, EMP3, NPM3, CCNB1IP1, BUD31, DDB1, TTC33, SF3A3, CSNK2A2, RPL23AP7, FARP2, SLC26A2, TYRO3, NABP2,
MAP2K5, FKBP1A, NKIRAS2, SPG7, SH2B1, CDK18, PMAIP1, BACH1, SIM2, SIPA1, PLEKHO2, HAP1, DDX52, HMGN4, CDK5R1, PRKACA, LPCAT4, SATB2, FAM168A, ZNF282, LOC647070, YEATS2, TAF1D, TENM2, PCNX1,
RAB11FIP2, LYN, NRAS, ATP2B4, AATF, MAP4K4, MARF1, DLL3, OSBPL3, RBM15B, ADPGK, GPATCH8, CLIP2, MPP1, MED1, RELB, AMPD2, POT1, YLPM1, ESD, ZBED1, SCLY, CCDC90B, ME2, TMEM39B,
SULF1, ARHGEF1, MRPL16, ALG9, MYLK, NFRKB, ABCC1, GALNT2, BNIP2, PGAP1, CTSS, ACP1, BAZ1B, SH2B3, PFKP, MCTP1, PRPF19, ARID1A, SLC16A1, PITPNA, OAS1, NKRF, FADS3, MACF1, P2RX7,
BCL7B, SRGAP2, MSRA, BMS1, SAP130, IL1RAP, CDC42EP2, HPGD, NAA80, CRLF3, ADA, RBMX2, POLR1E, STAT5B, NABP1, DOK1, RSF1, ISG15, GAS7, ZSCAN12, MCFD2, ACYP1, DFFB, SPRY2, CD83,
TSPAN3, GNB1L, LINC00869, PARP3, ZBTB5, MNT, DDX31, MR1, RPS25, MYO19, ACOT11, ODC1, FYN, CBX6, RBBP8, SLC2A3, PPP1R15A, SYCP1, AQP3, TXLNA, PRKAA1, RNF8, ALG8, MICALL1, TRIM52,
TAF15, CSK, ATM, MRPS31, CIC, PPME1, GAR1, TUT4, TBPL1, KLHL24, PDIA4, NAB2, KLF7, TRDMT1, CAPN15, FBXO31, UIMC1, TBKBP1, SORBS2, FBXW4P1, CHRNB1, MYH15, RNMT, H4C5, RAMP1,
KLF13, RNF19B, SNAPC1, PCGF2, PHF20L1, PSME3, ZMYM6, CERK, HMBS, HCFC1, AIPL1, ZNF426, DDX42, SNW1, LPXN, SUPT5H, CLTA, CACNA1A, PFDN6, LAMB4, PSMB10, NF1, BTN2A1, GTPBP8, DISC1,
ABL1, CTTNBP2NL, PHOX2A, PES1, CLIP4, PITX2
